Organism: Escherichia coli K-12
Source: Gene Ontology annotations
Aspect: biological process
Evidence codes: EXP inferred from experiment; IDA direct assay; IEP expression pattern; IMP mutant phenotype

Genes annotated directly (5):
- rnt (ribonuclease T): involved in, EXP PMID:10049912
- uspC (universal stress protein C): acts upstream of or within, IMP PMID:11849540
- nth (endonuclease III): acts upstream of or within, IDA PMID:3498
- uspE (universal stress protein E): acts upstream of or within, IMP PMID:11849540
- loiP (metalloprotease LoiP): acts upstream of or within, IEP PMID:17651431

GO term: cellular response to UV
Any process that results in a change in state or activity of a cell (in terms of movement, secretion, enzyme production, gene expression, etc.) as a result of an ultraviolet radiation (UV light) stimulus. Ultraviolet radiation is electromagnetic radiation with a wavelength in the range of 10 to 380 nanometers.
Identifier: GO:0034644
Synonyms: cellular response to ultraviolet light stimulus; cellular response to ultraviolet radiation stimulus; cellular response to UV light stimulus; cellular response to UV radiation stimulus
Parent terms: is a response to UV; is a cellular response to light stimulus
